Disease: tongue disease
Species: Rattus norvegicus
Database: Rat Genome Database disease ontology annotations
Description: A mouth disease located in the tongue.
Identifier: DOID:10944
Synonyms: microglossia; microglossias; tongue diseases
Parent terms: is a mouth disease
Child terms with annotated genes: ankyloglossia (16); fissured tongue (6); Cleft Palate with Ankyloglossia (1); Glossoptosis (7); Tongue Neoplasms (72); Macroglossia (25)
Evidence codes: ISO sequence orthology

Genes annotated directly (2):
- Trio (trio Rho guanine nucleotide exchange factor): ISO from ClinVar PMID:25741868
- Ube3b (ubiquitin protein ligase E3B): ISO from ClinVar PMID:25741868

Further genes annotated to more specific terms (123):
Abcc9, Actb, Ada, Adipoq, Ager, Alg6, Alg8, Aqp3, Atad3a, Bcl2, Birc2, Brinp3, Brpf1, Bub1b, Camk2a, Cav2, Ccnd1, Cdkn1a, Cdkn2a, Cdkn2b, Col11a2, Col3a1, Crebbp, Cryab, Cyp11b2,
Dctn2, Ddx3x, Dnmt1, Dpyd, Ecel1, Egfr, Ehmt1, Erbb3, Erbb4, Erf, Fam20c, Fancb, Fancc, Fancf, Fancg, Fanci, Fancl, Fancm, Fgfr3, Fos, Fosb, Fosl1, Fosl2, Fubp1, Gja1,
Hcfc1, Hgf, Hras, Hspb1, Ifng, Igf1, Il10, Il1rl1, Il2, Il33, Jak3, Jun, Junb, Jund, Kansl1, Kcnk9, Kdm5a, Kdr, Kmt5b, Krt14, Las1l, Lgr5, Magel2, Map2k4, Med12,
Met, Mir155, Mir222, Mmp9, Mrtfb, Mt1a, Mtus1, Myh9, Nsd2, Obsl1, Ogg1, Otoa, Pcdh19, Phactr1, Pogz, Ptgs2, Rictor, Ryr1, Setd5, Sgpl1, Sin3a, Slc17a5, Slc1a5, Slc3a2, Slc7a11,
Slc7a5, Smpd4, Snrnp200, Sod2, Sox2, Sox5, Sptan1, Stat3, Taok1, Tbx22, Terc, Tlr5, Tmem161b, Tnf, Tp53, Tp63, Tyms, Ugp2, Vegfa, Vegfc, Vps13b, Wdpcp, Zfx
